# positive regulation of positive chemotaxis

Organism: Homo sapiens
Source: miEAA, miRPathDB GO Biological process mature

microRNAs (9):
hsa-miR-106a-5p, hsa-miR-18a-5p, hsa-miR-195-5p, hsa-miR-199a-3p, hsa-miR-199a-5p, hsa-miR-200c-3p, hsa-miR-223-3p, hsa-miR-296-5p, hsa-miR-335-5p
